# actomyosin structure organization

Organism: Schizosaccharomyces pombe
Source: Gene Ontology annotations
Aspect: biological process
Evidence codes: IBA biological aspect of ancestor

A process that is carried out at the cellular level which results in the assembly, arrangement of constituent parts, or disassembly of cytoskeletal structures containing both actin and myosin or paramyosin. The myosin may be organized into filaments.

Genes annotated directly (1):
- rlc1 (myosin II regulatory light chain Rlc1): involved in, IBA

Further genes annotated to more specific terms (27):
acp1, acp2, act1, adf1, ain1, cdc12, cdc15, cdc3, cdc4, cdc8, cyk3, efr3, fic1, fim1, for3, hob3, imp2, mid1, myo2, myo51, myp2, naa25, pxl1, rng2, rng8,
rng9, wsp1

Identifier: GO:0031032
Synonyms: actomyosin organization; actomyosin structure organisation
Parent terms: is a actin cytoskeleton organization
Child terms with annotated genes: actomyosin contractile ring organization (28)
